# gjb2

Organism: Homo sapiens
Source: Harmonizome dataset GeneRIF Biological Term Annotations
Set type: biological term
Association: gene-biological term associations from literature-supported statements describing functions of genes
Measurement: association by literature curation

gap junction protein, beta 2, 26kDa. This gene encodes a member of the gap junction protein family. The gap junctions were first characterized by electron microscopy as regionally specialized structures on plasma membranes of contacting adherent cells. These structures were shown to consist of cell-to-cell channels that facilitate the transfer of ions and small molecules between cells. The gap junction proteins, also known as connexins, purified from fractions of enriched gap junctions from different tissues differ. According to sequence similarities at the nucleotide and amino acid levels, the gap junction proteins are divided into two categories, alpha and beta. Mutations in this gene are responsible for as much as 50% of pre-lingual, recessive deafness. [provided by RefSeq, Oct 2008] (NCBI Entrez Gene Database, 2706)

Genes (8):
- GJD2 (gap junction protein delta 2)
- GJB2 (gap junction protein beta 2)
- GJB6 (gap junction protein beta 6)
- SLC26A4 (solute carrier family 26 member 4)
- GJB3 (gap junction protein beta 3)
- WFS1 (wolframin ER transmembrane glycoprotein)
- CDH23 (cadherin related 23)
- STRC (stereocilin)
